Ctsc
Mus musculus, miEAA, NPInter mature

microRNAs (11):
- mmu-miR-1955-5p
- mmu-miR-22-3p
- mmu-miR-1954
- mmu-miR-1961
- mmu-miR-541-5p
- mmu-miR-383-5p
- mmu-miR-20a-3p
- mmu-miR-93-3p
- mmu-miR-1839-3p
- mmu-miR-98-5p
- mmu-miR-1193-3p
